GO term: regulation of regulated secretory pathway
Species: Bos taurus
Database: Gene Ontology annotations
Description: Any process that modulates the frequency, rate or extent of regulated secretory pathway.
Identifier: GO:1903305
Parent terms: is a regulation of exocytosis
Regulates: regulates regulated exocytosis
Child terms with annotated genes: regulation of calcium ion-dependent exocytosis (17); regulation of leukocyte degranulation (13); negative regulation of regulated secretory pathway (7); positive regulation of regulated secretory pathway (17); regulation of synaptic vesicle exocytosis (19)
Aspect: biological process
Evidence codes: IEA electronic annotation

Genes annotated directly (2):
- STXBP1 (syntaxin binding protein 1): involved in, IEA
- STXBP2 (syntaxin binding protein 2): involved in, IEA

Further genes annotated to more specific terms (48):
RAP1B SNAPIN A0AAA9SGM6 SPHK2 STXBP5L PLA2G3 SYT15B CD84 SYT12 ITGAM STXBP3 SYN1 NCKAP1L SYK SYT1 SV2C VAMP8 AP1G1 F2RL1 STX1A SYT3 PRKCB CBARP ZP3 DVL1
SCAMP5 SYT17 SYT8 UNC13D SYT7 CD177 SYT10 LRRK2 RIMS1 BAIAP3 PREPL RAP1A RPH3AL LAMP1 A0A3Q1NCE9 SLC4A8 HYAL3 PDPK1 RPH3A FBXO45 DTNBP1 GPR151 SV2B
